Organism: Homo sapiens
Source: miEAA, TissueAtlas mature

microRNAs (875):
hsa-let-7a-5p, hsa-let-7b-3p, hsa-let-7b-5p, hsa-let-7c-5p, hsa-let-7d-3p, hsa-let-7d-5p, hsa-let-7e-5p, hsa-let-7f-1-3p, hsa-let-7f-5p, hsa-let-7g-5p, hsa-let-7i-5p, hsa-miR-1-3p, hsa-miR-100-5p, hsa-miR-101-3p, hsa-miR-103a-3p, hsa-miR-106b-5p, hsa-miR-107, hsa-miR-10a-5p, hsa-miR-10b-3p, hsa-miR-10b-5p, hsa-miR-1179, hsa-miR-1180-3p, hsa-miR-1181, hsa-miR-1182, hsa-miR-1183,
hsa-miR-1185-1-3p, hsa-miR-1185-2-3p, hsa-miR-1202, hsa-miR-1203, hsa-miR-1207-5p, hsa-miR-1208, hsa-miR-122-5p, hsa-miR-1224-5p, hsa-miR-1225-5p, hsa-miR-1226-5p, hsa-miR-1227-5p, hsa-miR-1228-3p, hsa-miR-1228-5p, hsa-miR-1229-3p, hsa-miR-1229-5p, hsa-miR-1233-5p, hsa-miR-1234-3p, hsa-miR-1236-3p, hsa-miR-1236-5p, hsa-miR-1237-3p, hsa-miR-1237-5p, hsa-miR-1238-3p, hsa-miR-1238-5p, hsa-miR-124-3p, hsa-miR-1246,
hsa-miR-1247-3p, hsa-miR-1247-5p, hsa-miR-1248, hsa-miR-1249-3p, hsa-miR-1250-5p, hsa-miR-1258, hsa-miR-125a-3p, hsa-miR-125a-5p, hsa-miR-125b-1-3p, hsa-miR-125b-2-3p, hsa-miR-125b-5p, hsa-miR-126-3p, hsa-miR-126-5p, hsa-miR-1260a, hsa-miR-1260b, hsa-miR-1261, hsa-miR-1267, hsa-miR-1268a, hsa-miR-1268b, hsa-miR-127-3p, hsa-miR-1273c, hsa-miR-1275, hsa-miR-1276, hsa-miR-128-3p, hsa-miR-1281,
hsa-miR-1285-3p, hsa-miR-1285-5p, hsa-miR-1288-3p, hsa-miR-129-1-3p, hsa-miR-129-2-3p, hsa-miR-129-5p, hsa-miR-1290, hsa-miR-1291, hsa-miR-1294, hsa-miR-1295a, hsa-miR-1295b-3p, hsa-miR-1296-5p, hsa-miR-1299, hsa-miR-1303, hsa-miR-1304-3p, hsa-miR-1305, hsa-miR-1306-3p, hsa-miR-1307-3p, hsa-miR-1307-5p, hsa-miR-130a-3p, hsa-miR-130b-3p, hsa-miR-132-3p, hsa-miR-1321, hsa-miR-1323, hsa-miR-133a-3p,
hsa-miR-133b, hsa-miR-134-5p, hsa-miR-135a-3p, hsa-miR-136-5p, hsa-miR-138-2-3p, hsa-miR-138-5p, hsa-miR-139-3p, hsa-miR-139-5p, hsa-miR-140-3p, hsa-miR-140-5p, hsa-miR-141-3p, hsa-miR-142-3p, hsa-miR-142-5p, hsa-miR-143-3p, hsa-miR-143-5p, hsa-miR-144-3p, hsa-miR-145-3p, hsa-miR-145-5p, hsa-miR-1469, hsa-miR-146a-5p, hsa-miR-146b-5p, hsa-miR-1470, hsa-miR-1471, hsa-miR-148a-3p, hsa-miR-148b-3p,
hsa-miR-149-3p, hsa-miR-149-5p, hsa-miR-150-3p, hsa-miR-150-5p, hsa-miR-151a-3p, hsa-miR-151a-5p, hsa-miR-151b, hsa-miR-152-3p, hsa-miR-1538, hsa-miR-1539, hsa-miR-154-5p, hsa-miR-155-5p, hsa-miR-1587, hsa-miR-15a-5p, hsa-miR-15b-5p, hsa-miR-16-5p, hsa-miR-17-5p, hsa-miR-181a-5p, hsa-miR-181b-5p, hsa-miR-181c-3p, hsa-miR-181c-5p, hsa-miR-181d-5p, hsa-miR-1825, hsa-miR-184, hsa-miR-185-5p,
hsa-miR-186-5p, hsa-miR-187-5p, hsa-miR-188-5p, hsa-miR-18b-3p, hsa-miR-1909-5p, hsa-miR-191-3p, hsa-miR-1910-5p, hsa-miR-1914-3p, hsa-miR-1915-3p, hsa-miR-1915-5p, hsa-miR-192-5p, hsa-miR-193a-3p, hsa-miR-193a-5p, hsa-miR-193b-3p, hsa-miR-193b-5p, hsa-miR-194-3p, hsa-miR-194-5p, hsa-miR-195-3p, hsa-miR-195-5p, hsa-miR-196a-5p, hsa-miR-196b-5p, hsa-miR-197-3p, hsa-miR-197-5p, hsa-miR-1972, hsa-miR-1973,
hsa-miR-198, hsa-miR-199a-3p, hsa-miR-199a-5p, hsa-miR-199b-5p, hsa-miR-19a-3p, hsa-miR-19b-3p, hsa-miR-200a-3p, hsa-miR-200a-5p, hsa-miR-200b-3p, hsa-miR-200b-5p, hsa-miR-200c-3p, hsa-miR-202-3p, hsa-miR-204-3p, hsa-miR-204-5p, hsa-miR-205-3p, hsa-miR-206, hsa-miR-20a-5p, hsa-miR-20b-5p, hsa-miR-21-3p, hsa-miR-21-5p, hsa-miR-210-3p, hsa-miR-211-3p, hsa-miR-2113, hsa-miR-2116-3p, hsa-miR-2117,
hsa-miR-212-3p, hsa-miR-214-3p, hsa-miR-215-5p, hsa-miR-216a-5p, hsa-miR-216b-5p, hsa-miR-217-5p, hsa-miR-218-5p, hsa-miR-219a-2-3p, hsa-miR-219a-5p, hsa-miR-22-3p, hsa-miR-221-3p, hsa-miR-222-3p, hsa-miR-223-3p, hsa-miR-224-5p, hsa-miR-2276-3p, hsa-miR-2277-3p, hsa-miR-2278, hsa-miR-2392, hsa-miR-23a-3p, hsa-miR-23a-5p, hsa-miR-23b-3p, hsa-miR-23c, hsa-miR-24-3p, hsa-miR-2467-3p, hsa-miR-25-3p,
hsa-miR-26a-5p, hsa-miR-26b-5p, hsa-miR-27a-3p, hsa-miR-27b-3p, hsa-miR-28-3p, hsa-miR-28-5p, hsa-miR-2861, hsa-miR-296-5p, hsa-miR-297, hsa-miR-29a-3p, hsa-miR-29b-1-5p, hsa-miR-29b-2-5p, hsa-miR-29b-3p, hsa-miR-29c-3p, hsa-miR-29c-5p, hsa-miR-302c-5p, hsa-miR-3064-5p, hsa-miR-30a-3p, hsa-miR-30a-5p, hsa-miR-30b-3p, hsa-miR-30b-5p, hsa-miR-30c-1-3p, hsa-miR-30c-2-3p, hsa-miR-30c-5p, hsa-miR-30d-5p,
hsa-miR-30e-3p, hsa-miR-30e-5p, hsa-miR-31-5p, hsa-miR-3120-3p, hsa-miR-3121-3p, hsa-miR-3125, hsa-miR-3127-5p, hsa-miR-3130-3p, hsa-miR-3131, hsa-miR-3132, hsa-miR-3135b, hsa-miR-3137, hsa-miR-3138, hsa-miR-3141, hsa-miR-3147, hsa-miR-3148, hsa-miR-3149, hsa-miR-3150b-3p, hsa-miR-3150b-5p, hsa-miR-3154, hsa-miR-3155b, hsa-miR-3156-5p, hsa-miR-3158-3p, hsa-miR-3158-5p, hsa-miR-3161,
hsa-miR-3162-3p, hsa-miR-3162-5p, hsa-miR-3163, hsa-miR-3173-3p, hsa-miR-3174, hsa-miR-3176, hsa-miR-3177-3p, hsa-miR-3177-5p, hsa-miR-3180-3p, hsa-miR-3180-5p, hsa-miR-3181, hsa-miR-3184-3p, hsa-miR-3185, hsa-miR-3186-3p, hsa-miR-3187-3p, hsa-miR-3187-5p, hsa-miR-3188, hsa-miR-3189-3p, hsa-miR-3189-5p, hsa-miR-3190-3p, hsa-miR-3190-5p, hsa-miR-3194-5p, hsa-miR-3195, hsa-miR-3196, hsa-miR-3197,
hsa-miR-3198, hsa-miR-32-3p, hsa-miR-3202, hsa-miR-320a-3p, hsa-miR-320b, hsa-miR-320c, hsa-miR-320d, hsa-miR-320e, hsa-miR-324-3p, hsa-miR-324-5p, hsa-miR-328-3p, hsa-miR-330-3p, hsa-miR-331-3p, hsa-miR-335-3p, hsa-miR-335-5p, hsa-miR-338-3p, hsa-miR-338-5p, hsa-miR-339-3p, hsa-miR-33b-3p, hsa-miR-340-5p, hsa-miR-342-3p, hsa-miR-342-5p, hsa-miR-345-3p, hsa-miR-345-5p, hsa-miR-34a-5p,
hsa-miR-34b-5p, hsa-miR-34c-3p, hsa-miR-3605-5p, hsa-miR-3609, hsa-miR-361-3p, hsa-miR-361-5p, hsa-miR-3610, hsa-miR-3614-5p, hsa-miR-3615, hsa-miR-3616-3p, hsa-miR-3617-5p, hsa-miR-3619-3p, hsa-miR-362-3p, hsa-miR-3620-3p, hsa-miR-3620-5p, hsa-miR-3621, hsa-miR-3622a-5p, hsa-miR-3622b-5p, hsa-miR-363-3p, hsa-miR-3646, hsa-miR-3648, hsa-miR-3650, hsa-miR-3651, hsa-miR-3652, hsa-miR-3654,
hsa-miR-3655, hsa-miR-3659, hsa-miR-365a-3p, hsa-miR-365a-5p, hsa-miR-365b-5p, hsa-miR-3660, hsa-miR-3663-3p, hsa-miR-3663-5p, hsa-miR-3665, hsa-miR-3667-5p, hsa-miR-3675-3p, hsa-miR-3677-3p, hsa-miR-3678-3p, hsa-miR-3679-3p, hsa-miR-3679-5p, hsa-miR-3680-3p, hsa-miR-3682-3p, hsa-miR-3689a-3p, hsa-miR-3689a-5p, hsa-miR-3689b-3p, hsa-miR-3689f, hsa-miR-3692-5p, hsa-miR-370-3p, hsa-miR-3713, hsa-miR-3714,
hsa-miR-371a-5p, hsa-miR-371b-5p, hsa-miR-373-3p, hsa-miR-373-5p, hsa-miR-374a-5p, hsa-miR-374b-5p, hsa-miR-375-3p, hsa-miR-376a-3p, hsa-miR-376c-3p, hsa-miR-377-3p, hsa-miR-378a-3p, hsa-miR-378b, hsa-miR-378c, hsa-miR-378d, hsa-miR-378e, hsa-miR-378f, hsa-miR-378g, hsa-miR-378i, hsa-miR-378j, hsa-miR-381-3p, hsa-miR-382-5p, hsa-miR-383-5p, hsa-miR-3907, hsa-miR-3911, hsa-miR-3916,
hsa-miR-3917, hsa-miR-3922-5p, hsa-miR-3923, hsa-miR-3925-5p, hsa-miR-3926, hsa-miR-3934-3p, hsa-miR-3934-5p, hsa-miR-3935, hsa-miR-3937, hsa-miR-3938, hsa-miR-3940-5p, hsa-miR-3945, hsa-miR-3960, hsa-miR-3972, hsa-miR-3976, hsa-miR-409-3p, hsa-miR-422a, hsa-miR-423-3p, hsa-miR-423-5p, hsa-miR-424-3p, hsa-miR-424-5p, hsa-miR-425-3p, hsa-miR-425-5p, hsa-miR-4251, hsa-miR-4253,
hsa-miR-4257, hsa-miR-4259, hsa-miR-4260, hsa-miR-4261, hsa-miR-4265, hsa-miR-4269, hsa-miR-4270, hsa-miR-4271, hsa-miR-4274, hsa-miR-4279, hsa-miR-4280, hsa-miR-4281, hsa-miR-4282, hsa-miR-4284, hsa-miR-4286, hsa-miR-429, hsa-miR-4290, hsa-miR-4291, hsa-miR-4294, hsa-miR-4296, hsa-miR-4297, hsa-miR-4298, hsa-miR-4299, hsa-miR-4300, hsa-miR-4303,
hsa-miR-4304, hsa-miR-4306, hsa-miR-431-5p, hsa-miR-4310, hsa-miR-4311, hsa-miR-4312, hsa-miR-4313, hsa-miR-4314, hsa-miR-4315, hsa-miR-4316, hsa-miR-4317, hsa-miR-432-5p, hsa-miR-4322, hsa-miR-4323, hsa-miR-4324, hsa-miR-4326, hsa-miR-4327, hsa-miR-4418, hsa-miR-4422, hsa-miR-4428, hsa-miR-4429, hsa-miR-4430, hsa-miR-4433a-3p, hsa-miR-4433a-5p, hsa-miR-4436b-3p,
hsa-miR-4436b-5p, hsa-miR-4440, hsa-miR-4441, hsa-miR-4442, hsa-miR-4443, hsa-miR-4444, hsa-miR-4446-3p, hsa-miR-4447, hsa-miR-4449, hsa-miR-4450, hsa-miR-4451, hsa-miR-4455, hsa-miR-4456, hsa-miR-4458, hsa-miR-4462, hsa-miR-4463, hsa-miR-4465, hsa-miR-4466, hsa-miR-4468, hsa-miR-4470, hsa-miR-4472, hsa-miR-4476, hsa-miR-4478, hsa-miR-4481, hsa-miR-4482-3p,
hsa-miR-4483, hsa-miR-4484, hsa-miR-4485-3p, hsa-miR-4486, hsa-miR-4487, hsa-miR-4488, hsa-miR-4489, hsa-miR-4494, hsa-miR-4496, hsa-miR-4497, hsa-miR-4498, hsa-miR-4499, hsa-miR-449b-5p, hsa-miR-449c-5p, hsa-miR-4502, hsa-miR-4505, hsa-miR-4506, hsa-miR-4507, hsa-miR-4508, hsa-miR-4513, hsa-miR-4514, hsa-miR-4515, hsa-miR-4516, hsa-miR-4519, hsa-miR-451a,
hsa-miR-452-5p, hsa-miR-4522, hsa-miR-4526, hsa-miR-4530, hsa-miR-4531, hsa-miR-4533, hsa-miR-4534, hsa-miR-4535, hsa-miR-4538, hsa-miR-4539, hsa-miR-455-5p, hsa-miR-4632-5p, hsa-miR-4633-5p, hsa-miR-4634, hsa-miR-4636, hsa-miR-4638-3p, hsa-miR-4638-5p, hsa-miR-4640-3p, hsa-miR-4640-5p, hsa-miR-4642, hsa-miR-4644, hsa-miR-4646-3p, hsa-miR-4646-5p, hsa-miR-4647, hsa-miR-4648,
hsa-miR-4649-3p, hsa-miR-4651, hsa-miR-4652-3p, hsa-miR-4653-3p, hsa-miR-4654, hsa-miR-4655-3p, hsa-miR-4655-5p, hsa-miR-4656, hsa-miR-4657, hsa-miR-4659a-3p, hsa-miR-4660, hsa-miR-4664-3p, hsa-miR-4665-3p, hsa-miR-4665-5p, hsa-miR-4666b, hsa-miR-4667-3p, hsa-miR-4667-5p, hsa-miR-4668-5p, hsa-miR-4669, hsa-miR-4672, hsa-miR-4673, hsa-miR-4674, hsa-miR-4675, hsa-miR-4676-5p, hsa-miR-4682,
hsa-miR-4685-5p, hsa-miR-4687-3p, hsa-miR-4688, hsa-miR-4689, hsa-miR-4690-5p, hsa-miR-4692, hsa-miR-4695-5p, hsa-miR-4697-3p, hsa-miR-4697-5p, hsa-miR-4698, hsa-miR-4700-3p, hsa-miR-4700-5p, hsa-miR-4701-3p, hsa-miR-4701-5p, hsa-miR-4706, hsa-miR-4707-5p, hsa-miR-4710, hsa-miR-4711-3p, hsa-miR-4713-3p, hsa-miR-4714-5p, hsa-miR-4715-5p, hsa-miR-4716-3p, hsa-miR-4716-5p, hsa-miR-4717-3p, hsa-miR-4721,
hsa-miR-4723-3p, hsa-miR-4725-3p, hsa-miR-4725-5p, hsa-miR-4726-5p, hsa-miR-4727-3p, hsa-miR-4728-3p, hsa-miR-4728-5p, hsa-miR-4730, hsa-miR-4731-3p, hsa-miR-4732-5p, hsa-miR-4733-5p, hsa-miR-4734, hsa-miR-4736, hsa-miR-4737, hsa-miR-4738-3p, hsa-miR-4739, hsa-miR-4740-5p, hsa-miR-4741, hsa-miR-4743-5p, hsa-miR-4745-5p, hsa-miR-4746-3p, hsa-miR-4746-5p, hsa-miR-4747-5p, hsa-miR-4748, hsa-miR-4749-3p,
hsa-miR-4749-5p, hsa-miR-4750-5p, hsa-miR-4753-5p, hsa-miR-4754, hsa-miR-4758-3p, hsa-miR-4758-5p, hsa-miR-4762-3p, hsa-miR-4763-3p, hsa-miR-4763-5p, hsa-miR-4767, hsa-miR-4769-3p, hsa-miR-4769-5p, hsa-miR-4773, hsa-miR-4776-5p, hsa-miR-4778-5p, hsa-miR-4783-3p, hsa-miR-4784, hsa-miR-4785, hsa-miR-4786-3p, hsa-miR-4787-3p, hsa-miR-4787-5p, hsa-miR-4788, hsa-miR-4793-3p, hsa-miR-4793-5p, hsa-miR-4800-5p,
hsa-miR-483-3p, hsa-miR-483-5p, hsa-miR-484, hsa-miR-485-3p, hsa-miR-486-5p, hsa-miR-490-5p, hsa-miR-492, hsa-miR-493-3p, hsa-miR-494-3p, hsa-miR-497-5p, hsa-miR-498-5p, hsa-miR-5001-5p, hsa-miR-5003-3p, hsa-miR-5003-5p, hsa-miR-5006-5p, hsa-miR-5007-5p, hsa-miR-5008-3p, hsa-miR-5008-5p, hsa-miR-500a-5p, hsa-miR-501-5p, hsa-miR-5010-3p, hsa-miR-5010-5p, hsa-miR-505-3p, hsa-miR-5088-5p, hsa-miR-509-5p,
hsa-miR-5090, hsa-miR-5092, hsa-miR-5093, hsa-miR-510-5p, hsa-miR-5100, hsa-miR-512-3p, hsa-miR-513a-3p, hsa-miR-513a-5p, hsa-miR-513b-5p, hsa-miR-513c-5p, hsa-miR-514b-3p, hsa-miR-514b-5p, hsa-miR-516a-5p, hsa-miR-516b-5p, hsa-miR-5187-5p, hsa-miR-5189-5p, hsa-miR-518a-5p, hsa-miR-518b, hsa-miR-518c-5p, hsa-miR-5190, hsa-miR-5194, hsa-miR-5195-3p, hsa-miR-5195-5p, hsa-miR-5196-3p, hsa-miR-5196-5p,
hsa-miR-519e-5p, hsa-miR-520b-3p, hsa-miR-520d-3p, hsa-miR-520e-3p, hsa-miR-525-5p, hsa-miR-526b-5p, hsa-miR-532-5p, hsa-miR-539-5p, hsa-miR-542-5p, hsa-miR-548ae-3p, hsa-miR-548ai, hsa-miR-548aj-3p, hsa-miR-548am-5p, hsa-miR-548ap-3p, hsa-miR-548az-5p, hsa-miR-548c-3p, hsa-miR-548d-5p, hsa-miR-548f-3p, hsa-miR-548q, hsa-miR-548x-3p, hsa-miR-550a-3-5p, hsa-miR-550a-5p, hsa-miR-550b-2-5p, hsa-miR-551b-5p, hsa-miR-557,
hsa-miR-5571-5p, hsa-miR-5572, hsa-miR-5580-3p, hsa-miR-5581-5p, hsa-miR-5585-3p, hsa-miR-5587-5p, hsa-miR-563, hsa-miR-564, hsa-miR-5684, hsa-miR-5685, hsa-miR-5696, hsa-miR-5698, hsa-miR-5700, hsa-miR-5703, hsa-miR-5708, hsa-miR-572, hsa-miR-5739, hsa-miR-574-3p, hsa-miR-574-5p, hsa-miR-575, hsa-miR-5787, hsa-miR-583, hsa-miR-584-5p, hsa-miR-590-5p, hsa-miR-595,
hsa-miR-596, hsa-miR-601, hsa-miR-602, hsa-miR-605-5p, hsa-miR-6068, hsa-miR-6069, hsa-miR-6073, hsa-miR-6074, hsa-miR-6075, hsa-miR-6076, hsa-miR-6081, hsa-miR-6083, hsa-miR-6084, hsa-miR-6085, hsa-miR-6086, hsa-miR-6088, hsa-miR-6089, hsa-miR-6090, hsa-miR-610, hsa-miR-6124, hsa-miR-6125, hsa-miR-6126, hsa-miR-6127, hsa-miR-6129, hsa-miR-6130,
hsa-miR-6131, hsa-miR-6132, hsa-miR-6133, hsa-miR-6134, hsa-miR-614, hsa-miR-6165, hsa-miR-617, hsa-miR-622, hsa-miR-623, hsa-miR-625-3p, hsa-miR-629-3p, hsa-miR-630, hsa-miR-631, hsa-miR-632, hsa-miR-634, hsa-miR-636, hsa-miR-638, hsa-miR-640, hsa-miR-642a-3p, hsa-miR-642b-3p, hsa-miR-645, hsa-miR-648, hsa-miR-650, hsa-miR-6500-3p, hsa-miR-6500-5p,
hsa-miR-6503-3p, hsa-miR-6503-5p, hsa-miR-6507-3p, hsa-miR-6507-5p, hsa-miR-6508-5p, hsa-miR-6509-5p, hsa-miR-6510-5p, hsa-miR-6511a-3p, hsa-miR-6511a-5p, hsa-miR-6511b-3p, hsa-miR-6511b-5p, hsa-miR-6512-5p, hsa-miR-6515-3p, hsa-miR-6515-5p, hsa-miR-652-5p, hsa-miR-654-5p, hsa-miR-659-3p, hsa-miR-660-3p, hsa-miR-660-5p, hsa-miR-662, hsa-miR-663a, hsa-miR-663b, hsa-miR-664a-3p, hsa-miR-664b-3p, hsa-miR-664b-5p,
hsa-miR-665, hsa-miR-670-5p, hsa-miR-671-5p, hsa-miR-6715b-3p, hsa-miR-6716-3p, hsa-miR-6716-5p, hsa-miR-6717-5p, hsa-miR-6718-5p, hsa-miR-6722-3p, hsa-miR-6722-5p, hsa-miR-6724-5p, hsa-miR-675-3p, hsa-miR-7-5p, hsa-miR-708-5p, hsa-miR-711, hsa-miR-718, hsa-miR-758-5p, hsa-miR-760, hsa-miR-762, hsa-miR-765, hsa-miR-766-3p, hsa-miR-766-5p, hsa-miR-767-3p, hsa-miR-769-3p, hsa-miR-770-5p,
hsa-miR-874-3p, hsa-miR-877-5p, hsa-miR-885-3p, hsa-miR-885-5p, hsa-miR-887-3p, hsa-miR-892b, hsa-miR-892c-3p, hsa-miR-9-3p, hsa-miR-9-5p, hsa-miR-92a-3p, hsa-miR-93-5p, hsa-miR-933, hsa-miR-934, hsa-miR-936, hsa-miR-937-5p, hsa-miR-939-3p, hsa-miR-939-5p, hsa-miR-940, hsa-miR-95-3p, hsa-miR-96-5p, hsa-miR-98-3p, hsa-miR-98-5p, hsa-miR-99a-5p, hsa-miR-99b-3p, hsa-miR-99b-5p

microRNA set: pancreas
